Organism: Candida dubliniensis CD36
Source: Gene Ontology annotations
Aspect: biological process
Evidence codes: IEA electronic annotation; IMP mutant phenotype

Genes annotated directly (2):
- TLO2: acts upstream of or within, IMP PMID:25356803
- TLO1: acts upstream of or within, IMP PMID:25356803

Genes annotated directly: acts upstream of or within, IEA (14):
CMK2, CD36_86310, HST3, CKA1, CKB2, HRK1, CD36_86140, GPA2, CD36_86080, CD36_62990, TPK2, SWI4, CYR1, TRA1

GO term: negative regulation of transcription by RNA polymerase II
Any process that stops, prevents, or reduces the frequency, rate or extent of transcription mediated by RNA polymerase II.
Identifier: GO:0000122
Synonyms: down regulation of transcription from RNA polymerase II promoter; down-regulation of transcription from RNA polymerase II promoter; downregulation of transcription from RNA polymerase II promoter; inhibition of transcription from RNA polymerase II promoter; negative regulation of transcription from Pol II promoter; negative regulation of transcription from RNA polymerase II promoter
Parent terms: is a regulation of transcription by RNA polymerase II; is a negative regulation of DNA-templated transcription
Regulates: negatively regulates transcription by RNA polymerase II
